auxotrophy (uridine)
Candida albicans SC5314, Candida Genome Database phenotype annotations

Parent terms: is a auxotrophy

Genes whose perturbation gives this phenotype (1):
- URA3 (orotidine-5'-phosphate decarboxylase): null, homozygous diploid, classical genetics, also 5-FOA resistant PMID:3031459; null, homozygous diploid, classical genetics PMID:1936958; null, homozygous diploid, classical genetics PMID:8349105; 1 more
